MP:0008752 abnormal tumor necrosis factor level
Mus musculus, Enrichr library MGI Mammalian Phenotype 2017

Set type: genes associated with a phenotype

Genes (37):
- C3 (complement component 3)
- Chrna7 (cholinergic receptor, nicotinic, alpha polypeptide 7)
- Egr1 (early growth response 1)
- B2m (beta-2 microglobulin)
- Twist2 (twist basic helix-loop-helix transcription factor 2)
- Mertk (MER proto-oncogene tyrosine kinase)
- Maged1 (MAGE family member D1)
- Cd47 (CD47 antigen (Rh-related antigen, integrin-associated signal transducer))
- Ngfr (nerve growth factor receptor (TNFR superfamily, member 16))
- Cpb2 (carboxypeptidase B2)
- Tlr3 (toll-like receptor 3)
- Icam1 (intercellular adhesion molecule 1)
- Tlr4 (toll-like receptor 4)
- Pglyrp2 (peptidoglycan recognition protein 2)
- Ahr (aryl-hydrocarbon receptor)
- Adora2b (adenosine A2b receptor)
- Uvrag (UV radiation resistance associated gene)
- Cd14 (CD14 antigen)
- Il18 (interleukin 18)
- Cebpb (CCAAT/enhancer binding protein beta)
- Trim21 (tripartite motif-containing 21)
- Tlr2 (toll-like receptor 2)
- Relb (Relb proto-oncogene, NFKB subunit)
- Vdr (vitamin D (1,25-dihydroxyvitamin D3) receptor)
- Cux1 (cut-like homeobox 1)
- Pde4d (phosphodiesterase 4D, cAMP specific)
- Nfkbia (nuclear factor of kappa light polypeptide gene enhancer in B cells inhibitor, alpha)
- Tbx21 (T-box 21)
- Il10 (interleukin 10)
- Htr2c (5-hydroxytryptamine (serotonin) receptor 2C)
- Trem2 (triggering receptor expressed on myeloid cells 2)
- Ier3 (immediate early response 3)
- Mep1a (meprin 1 alpha)
- Sort1 (sortilin 1)
- Runx3 (runt related transcription factor 3)
- Myd88 (myeloid differentiation primary response gene 88)
- Cbs (cystathionine beta-synthase)
